Organism: Homo sapiens
Source: Harmonizome dataset GeneRIF Biological Term Annotations
Set type: biological term
Association: gene-biological term associations from literature-supported statements describing functions of genes
Measurement: association by literature curation

Genes (44):
DOT1L IWS1 PPP1CA RPAP1 TCEA1 SNAPC1 PRKDC CTCF GTF2F2 MYC AGO1 SMARCA2 CD4 BCL2L1 TCERG1 NELFCD HRAS FOXO3 SMARCA4 RECQL5 ELP1 GTF2F1 NEDD4 SNRNP70 RPRD1B
KISS1 RPRD1A SETX RUNX1 ZNF326 MAPK3 CTDP1 CCAR2 CDK8 TCEA2 NONO EP300 EXOSC10 HIF1A CDK9 ESR1 POLR2A XRN2 MAPK1

Set: rnapii
